Organism: Mus musculus
Source: MSigDB 2026.2.Mm, GO biological process

Members (41):
Azgp1 B2m Bag6 Calr Clec4a1 Clec4a2 Clec4a3 Clec4a4 Erap1 Fcer1g Fcgr1 Fcgr3 Get3 H2-D1 H2-K1 H2-M1 H2-M10.1 H2-M11 H2-M2 H2-M9 H2-Q10 H2-Q6 H2-Q7 H2-T23 H2-T24
H2-T3 H60b H60c Hfe Ide Ifi30 Lgmn Mfsd6 Mpeg1 Pdia3 Raet1d Raet1e Tap1 Tap2 Tapbp Tapbpl

Gene set: GOBP_ANTIGEN_PROCESSING_AND_PRESENTATION_OF_PEPTIDE_ANTIGEN_VIA_MHC_CLASS_I
antigen processing and presentation of peptide antigen via MHC class I
Exact source: GO:0002474
